interleukin-20 receptor complex
Rattus norvegicus, Gene Ontology annotations

A protein complex composed of an alpha and a beta receptor subunit and an interleukin ligand. In human, Interleukin-19, -20 and -24 bind IL20RA/IL20RB receptor subunits and Interleukin-20 and -24 bind IL22RA1/IL20RB receptor subunits.

Identifier: GO:0030876
Synonyms: IL-20 receptor complex
Parent terms: is a plasma membrane signaling receptor complex
Aspect: cellular component
Evidence codes: IEA electronic annotation; ISO sequence orthology

Genes annotated directly (4):
- Il20rb (interleukin 20 receptor subunit beta): part of, ISO
- Il22ra1 (interleukin 22 receptor subunit alpha 1): part of, IEA; ISO
- Il20 (interleukin 20): part of, IEA; ISO
- Il20ra (interleukin 20 receptor subunit alpha): part of, ISO
